Organism: Homo sapiens
Source: Enrichr library Rummagene transcription factors
Set type: gene sets mined from supplementary tables of open-access papers
Resource: https://rummagene.com/

Genes (75):
- STX7 (syntaxin 7)
- PTTG2 (pituitary tumor-transforming 2)
- SPTSSA (serine palmitoyltransferase small subunit A)
- COX6B1 (cytochrome c oxidase subunit 6B1)
- KRTCAP2 (keratinocyte associated protein 2)
- MIF (macrophage migration inhibitory factor)
- DENND6B (DENN domain containing 6B)
- PSTPIP1 (proline-serine-threonine phosphatase interacting protein 1)
- SLCO5A1 (solute carrier organic anion transporter family member 5A1)
- LRRK2 (leucine rich repeat kinase 2)
- NETO2 (neuropilin and tolloid like 2)
- DCAF10 (DDB1 and CUL4 associated factor 10)
- CDC14B (cell division cycle 14B)
- MRPS16 (mitochondrial ribosomal protein S16)
- CRTC2 (CREB regulated transcription coactivator 2)
- BCL2 (BCL2 apoptosis regulator)
- NAA25 (N-alpha-acetyltransferase 25, NatB auxiliary subunit)
- AVEN (apoptosis and caspase activation inhibitor)
- PRP4K (pre-mRNA processing factor kinase PRP4K)
- RUFY1 (RUN and FYVE domain containing 1)
- PTPRG (protein tyrosine phosphatase receptor type G)
- LY86 (lymphocyte antigen 86)
- SFT2D2 (SFT2 domain containing 2)
- CDKN2C (cyclin dependent kinase inhibitor 2C)
- NDUFA1 (NADH:ubiquinone oxidoreductase subunit A1)
- SFSWAP (splicing factor SWAP)
- NUP160 (nucleoporin 160)
- GCA (grancalcin)
- FSIP2 (fibrous sheath interacting protein 2)
- CHML (CHM like Rab escort protein)
- HNRNPH1 (heterogeneous nuclear ribonucleoprotein H1)
- REL (REL proto-oncogene, NF-kB subunit)
- IFNAR1 (interferon alpha and beta receptor subunit 1)
- ELOVL5 (ELOVL fatty acid elongase 5)
- R3HCC1 (R3H domain and coiled-coil containing 1)
- ATP5MC1 (ATP synthase membrane subunit c locus 1)
- MPHOSPH8 (M-phase phosphoprotein 8)
- PTTG3P (pituitary tumor-transforming 3, pseudogene)
- ZNF395 (zinc finger protein 395)
- NFKBID (NFKB inhibitor delta)
- TTC12 (tetratricopeptide repeat domain 12)
- PDXK (pyridoxal kinase)
- CSRP1 (cysteine and glycine rich protein 1)
- MYADM (myeloid associated differentiation marker)
- SLC35B2 (solute carrier family 35 member B2)
- RAPGEF2 (Rap guanine nucleotide exchange factor 2)
- CITED2 (Cbp/p300 interacting transactivator with ED-rich tail 2)
- DTX3 (deltex E3 ubiquitin ligase 3)
- CDC14C (cell division cycle 14C)
- CBR1 (carbonyl reductase 1)
- MCAT (malonyl-CoA-acyl carrier protein transacylase)
- CTSD (cathepsin D)
- GINS1 (GINS complex subunit 1)
- LAMTOR2 (late endosomal/lysosomal adaptor, MAPK and MTOR activator 2)
- PAQR8 (progestin and adipoQ receptor family member 8)
- TMEM64 (transmembrane protein 64)
- SCAF4 (SR-related CTD associated factor 4)
- ZBTB18 (zinc finger and BTB domain containing 18)
- PSME1 (proteasome activator subunit 1)
- SLAMF1 (signaling lymphocytic activation molecule family member 1)
- AFF3 (ALF transcription elongation factor 3)
- CHD7 (chromodomain helicase DNA binding protein 7)
- COPS2 (COP9 signalosome subunit 2)
- CCDC17 (coiled-coil domain containing 17)
- MIEF1 (mitochondrial elongation factor 1)
- EARS2 (glutamyl-tRNA synthetase 2, mitochondrial)
- RHOB (ras homolog family member B)
- CELF1 (CUGBP Elav-like family member 1)
- USPL1 (ubiquitin specific peptidase like 1)
- SLF2 (SMC5/6 complex localization factor 2)
- ECH1 (enoyl-CoA hydratase 1)
- EIF3I (eukaryotic translation initiation factor 3 subunit I)
- EMC10 (ER membrane protein complex subunit 10)
- PTTG1 (PTTG1 regulator of sister chromatid separation, securin)
- INTS6L (integrator complex subunit 6 like)

Gene list: PMC3728595-srep02327-s1.pdf-18-ZMAT1 ZMAT1
Study: PMC3728595
